GO term: 4 iron, 4 sulfur cluster binding
Species: Candidozyma auris
Database: Gene Ontology annotations
Description: Binding to a 4 iron, 4 sulfur (4Fe-4S) cluster; this cluster consists of four iron atoms, with the inorganic sulfur atoms found between the irons and acting as bridging ligands.
Identifier: GO:0051539
Synonyms: 4 Fe 4 S cluster binding; 4 iron, 4 sulphur cluster binding; 4Fe-4S cluster binding; iron-sulfur cluster 4Fe-4S binding; iron-sulphur cluster 4Fe-4S binding; tetrairon tetrasulfide cluster binding
Parent terms: is a iron-sulfur cluster binding
Aspect: molecular function
Evidence codes: IEA electronic annotation

Genes annotated directly: enables, IEA (17):
- B9J08_001422
- B9J08_001702
- B9J08_001756
- B9J08_002450
- B9J08_003122
- B9J08_003713
- B9J08_004753
- B9J08_004781
- B9J08_004914
- CJI97_001182
- CJI97_001994
- CJI97_002364
- CJI97_002417
- CJI97_003194
- CJI97_004671
- CJI97_004699
- CJI97_004998
